Disease: Alzheimer's disease
Species: Rattus norvegicus
Database: Alliance of Genome Resources disease annotations
Description: A tauopathy that is characterized by memory lapses, confusion, emotional instability and progressive loss of mental ability and results in progressive memory loss, impaired thinking, disorientation, and changes in personality and mood starting and leads in advanced cases to a profound decline in cognitive and physical functioning and is marked histologically by the degeneration of brain neurons especially in the cerebral cortex and by the presence of neurofibrillary tangles and plaques containing beta-amyloid.
Identifier: DOID:10652
Synonyms: acute confusional senile dementia; AD; Alzheimer dementia (AD); Alzheimer disease; Alzheimer Sclerosis; Alzheimers dementia
Parent terms: is a dementia; is a tauopathy
Child terms with annotated genes: Alzheimer's disease 1 (11); Alzheimer's disease 2 (1); Alzheimer's disease 4 (2); Alzheimer's disease 3 (4); Alzheimer's disease 17 (1); Alzheimer's disease 18 (1); Alzheimer's disease 9 (1)
Evidence codes: IDA direct assay; IEA electronic annotation; IEP expression pattern; IMP mutant phenotype

Associated genes (445):
- Mt2: marker, IEP PMID:16914836
- Notch2: implicated via orthology, IEA based on lin-12 (Cel)
- Lipc: implicated via orthology, IEA based on LIPC (Hsa)
- Gcg: implicated via orthology, IEA based on GCG (Hsa)
- Ptgs1 (prostaglandin-endoperoxide synthase 1): marker via orthology, IEA based on PTGS1 (Hsa) | implicated, IMP PMID:21701788
- Hspa1a: implicated via orthology, IEA based on HSPA1A (Hsa)
- Agt: marker via orthology, IEA based on AGT (Hsa)
- Ep300: marker via orthology, IEA based on EP300 (Hsa)
- Tuba1a: implicated via orthology, IEA based on TUB3 (Sce)
- Nudt1: marker via orthology, IEA based on NUDT1 (Hsa)
- Appl1 (adaptor protein, phosphotyrosine interacting with PH domain and leucine zipper 1): implicated via orthology, IEA based on APPL1 (Hsa)
- Drd1: marker via orthology, IEA based on DRD1 (Hsa)
- Tomm40l: implicated via orthology, IEA based on Tom40 (Dme)
- Aqp4 (aquaporin 4): marker via orthology, IEA based on AQP4 (Hsa)
- Opa1: marker via orthology, IEA based on OPA1 (Hsa)
- Dbn1: marker via orthology, IEA based on DBN1 (Hsa)
- Apoc1 (apolipoprotein C1): implicated via orthology, IEA based on APOC1 (Hsa)
- Chrna4: marker via orthology, IEA based on CHRNA4 (Hsa)
- Acadvl: marker via orthology, IEA based on ACADVL (Hsa)
- S100b: implicated via orthology, IEA based on S100B (Hsa) | marker, IEP PMID:20953641
- Pdgfb (platelet derived growth factor subunit B): marker via orthology, IEA based on PDGFB (Hsa)
- Atp5po (ATP synthase peripheral stalk subunit OSCP): marker via orthology, IEA based on ATP5PO (Hsa)
- C5ar1: marker via orthology, IEA based on C5AR1 (Hsa)
- Mir132: marker via orthology, IEA based on MIR132 (Hsa)
- Atm: marker via orthology, IEA based on ATM (Hsa)
- Hsd3b5: marker via orthology, IEA based on HSD3B2 (Hsa)
- Aplp2 (amyloid beta precursor like protein 2): implicated, IDA PMID:8086458 | implicated via orthology, IEA based on Appl (Dme), apl-1 (Cel)
- Csnk1d: implicated via orthology, IEA based on HRR25 (Sce) | marker via orthology, IEA based on CSNK1D (Hsa)
- Tm2d3: implicated via orthology, IEA based on amx (Dme)
- Baiap2: marker via orthology, IEA based on BAIAP2 (Hsa)
- Tm2d2: implicated via orthology, IEA based on amrt (Dme)
- Casp1 (caspase 1): marker via orthology, IEA based on CASP1 (Hsa)
- Itpr1: marker via orthology, IEA based on ITPR1 (Hsa)
- LOC120099907: marker via orthology, IEA based on NDUFA2 (Hsa)
- Sirt3: marker via orthology, IEA based on SIRT3 (Hsa)
- Ppp1r9b: marker via orthology, IEA based on PPP1R9B (Hsa)
- Pcmt1: marker via orthology, IEA based on PCMT1 (Hsa)
- Mre11 (MRE11 double strand break repair nuclease): marker via orthology, IEA based on MRE11 (Hsa)
- Hspb1: marker, IEP PMID:25772164
- Pon1: implicated via orthology, IEA based on PON1 (Hsa)
- Psmc5: implicated via orthology, IEA based on RPT6 (Sce)
- Rcor2: implicated via orthology, IEA based on spr-1 (Cel)
- Dnm1: marker via orthology, IEA based on DNM1 (Hsa) | marker, IEP PMID:20847448
- Chrna7: marker via orthology, IEA based on CHRNA7 (Hsa)
- Gsto1: implicated via orthology, IEA based on GSTO1 (Hsa)
- Kcnd2: implicated via orthology, IEA based on Shal (Dme)
- Selp: marker via orthology, IEA based on SELP (Hsa)
- Csnk1e: implicated via orthology, IEA based on HRR25 (Sce) | marker via orthology, IEA based on CSNK1E (Hsa)
- Tubal3: implicated via orthology, IEA based on TUB3 (Sce)
- Gsk3a: implicated via orthology, IEA based on sgg (Dme)
- Hmox1: implicated via orthology, IEA based on HMOX1 (Hsa)
- Apbb2: implicated via orthology, IEA based on APBB2 (Hsa)
- Adrb3: implicated via orthology, IEA based on ADRB3 (Hsa)
- Fis1: marker via orthology, IEA based on FIS1 (Hsa)
- Serpine2: implicated via orthology, IEA based on SERPINE2 (Hsa)
- Tm2d1 (TM2 domain containing 1): implicated via orthology, IEA based on bisc (Dme)
- Slc8a3: marker via orthology, IEA based on SLC8A3 (Hsa)
- Rcor3: implicated via orthology, IEA based on spr-1 (Cel)
- Ndufb3l3: marker via orthology, IEA based on NDUFB3 (Hsa)
- Parp1: implicated via orthology, IEA based on PARP1 (Hsa)
- Il7: marker via orthology, IEA based on IL7 (Hsa)
- Cd36: marker via orthology, IEA based on CD36 (Hsa)
- Fas: marker via orthology, IEA based on FAS (Hsa)
- Cib1: marker, IEP PMID:15885068
- Gnas: marker via orthology, IEA based on GNAS (Hsa)
- Csnk1a1: marker via orthology, IEA based on CSNK1A1 (Hsa) | implicated via orthology, IEA based on HRR25 (Sce)
- C1qb: marker via orthology, IEA based on C1QB (Hsa)
- Agtr1b: implicated via orthology, IEA based on AGTR1 (Hsa)
- Tnfrsf1b: marker via orthology, IEA based on TNFRSF1B (Hsa)
- Mcm2: implicated via orthology, IEA based on MCM2 (Hsa)
- mt-Nd1: marker via orthology, IEA based on MT-ND1 (Hsa)
- Mme: marker, IEP PMID:20141738 | implicated via orthology, IEA based on MME (Hsa); IEA based on MME (Hsa), Mme (Mmu)
- Pik3r1 (phosphoinositide-3-kinase regulatory subunit 1): implicated via orthology, IEA based on PIK3R1 (Hsa)
- Pbp2: marker via orthology, IEA based on PEBP1 (Hsa)
- Ang2: marker via orthology, IEA based on ANG (Hsa)
- Fabp3: marker via orthology, IEA based on FABP3 (Hsa)
- Elk1: marker via orthology, IEA based on ELK1 (Hsa)
- LOC120098318 (NADH dehydrogenase [ubiquinone] 1 beta subcomplex subunit 3-like): marker via orthology, IEA based on NDUFB3 (Hsa)
- Aplp1: implicated via orthology, IEA based on Appl (Dme), apl-1 (Cel)
- Reg1a: marker via orthology, IEA based on REG1A (Hsa)
- Igf2: marker via orthology, IEA based on IGF2 (Hsa) | marker, IEP PMID:16627931
- Casp4: marker via orthology, IEA based on CASP5 (Hsa)
- Gsk3b (glycogen synthase kinase 3 beta): implicated, IDA PMID:22982863; IDA PMID:29257340; IDA PMID:27893738 | implicated via orthology, IEA based on GSK3B (Hsa), sgg (Dme)
- Pawr: marker via orthology, IEA based on PAWR (Hsa)
- Nae1: marker via orthology, IEA based on NAE1 (Hsa)
- Plau: marker via orthology, IEA based on PLAU (Hsa) | implicated via orthology, IEA based on PLAU (Hsa), Plau (Mmu)
- Hspd1: implicated, IDA PMID:15802185 | marker via orthology, IEA based on HSPD1 (Hsa)
- Ache: implicated via orthology, IEA based on ACHE (Hsa)
- Eif2ak2: implicated via orthology, IEA based on EIF2AK2 (Hsa)
- Ntrk1: marker via orthology, IEA based on NTRK1 (Hsa) | implicated via orthology, IEA based on NTRK1 (Hsa)
- Hrasl1: marker via orthology, IEA based on HRAS (Hsa)
- Ldlr: implicated via orthology, IEA based on LDLR (Hsa)
- Ece1 (endothelin converting enzyme 1): implicated via orthology, IEA based on ECE1 (Hsa)
- Rcan1: implicated via orthology, IEA based on RCAN1 (Hsa)
- Aifm1: marker via orthology, IEA based on AIFM1 (Hsa)
- Htra2 (HtrA serine peptidase 2): marker via orthology, IEA based on HTRA2 (Hsa)
- Ndufs3: marker via orthology, IEA based on NDUFS3 (Hsa)
- mt-Nd2: implicated via orthology, IEA based on MT-ND2 (Hsa)
- Mapk8: marker via orthology, IEA based on MAPK8 (Hsa)
- Cox7cl1: marker via orthology, IEA based on COX7C (Hsa)
- Il6r: implicated via orthology, IEA based on IL6R (Hsa)
- Klc1: implicated via orthology, IEA based on KLC1 (Hsa)
- Fxyd6: marker via orthology, IEA based on FXYD6 (Hsa)
- Barhl1: marker via orthology, IEA based on BARHL1 (Hsa)
- Psen1 (presenilin 1): implicated via orthology, IEA based on PSEN1 (Hsa), Psen1 (Mmu), Psn (Dme), psen1 (Dre), sel-12 (Ce
- Pck1: implicated via orthology, IEA based on PCK1 (Hsa)
- Eno1-ps1: implicated via orthology, IEA based on ENO1 (Hsa)
- Ikbkb: marker, IEP PMID:24380241
- Mfn2 (mitofusin 2): marker via orthology, IEA based on MFN2 (Hsa) | marker, IEP PMID:28302704
- Ptgs2: marker via orthology, IEA based on PTGS2 (Hsa) | implicated, IMP PMID:21701788
- Camk2a: marker via orthology, IEA based on CAMK2A (Hsa)
- Hspd1l1: marker via orthology, IEA based on HSPD1 (Hsa)
- Ndufa6: marker via orthology, IEA based on NDUFA6 (Hsa)
- Adipoq: marker via orthology, IEA based on ADIPOQ (Hsa)
- Hnrnpa1: marker via orthology, IEA based on HNRNPA1 (Hsa)
- Bptf: marker via orthology, IEA based on BPTF (Hsa)
- Becn1: marker via orthology, IEA based on BECN1 (Hsa)
- Gucy1b1: marker via orthology, IEA based on GUCY1B1 (Hsa)
- Bcl2l1: marker via orthology, IEA based on BCL2L1 (Hsa)
- Ngf: marker, IEP PMID:21368378
- Lrp8: implicated via orthology, IEA based on LRP8 (Hsa)
- App (amyloid beta precursor protein): implicated via orthology, IEA based on APP (Hsa), App (Mmu), Appl (Dme), apl-1 (Cel); IEA based on APP (Hsa) | implicated, IDA PMID:30066400 | marker via orthology, IEA based on APP (Hsa) | marker, IEP PMID:29174383; IEP PMID:29568075; IEP PMID:38078339
- Map2: implicated, IDA PMID:22083255
- Fgfr1: marker via orthology, IEA based on FGFR1 (Hsa)
- Mapk1: marker via orthology, IEA based on MAPK1 (Hsa)
- Tuba1b: implicated via orthology, IEA based on TUB3 (Sce)
- Cyp46a1: implicated via orthology, IEA based on CYP46A1 (Hsa)
- Cftr: marker via orthology, IEA based on CFTR (Hsa)
- Bcl2l2: marker, IEP PMID:20460763 | marker via orthology, IEA based on BCL2L2 (Hsa)
- Capn2: marker via orthology, IEA based on CAPN2 (Hsa)
- Epha4: marker via orthology, IEA based on EPHA4 (Hsa)
- Ppp2r2b: implicated via orthology, IEA based on PPP2R2B (Hsa)
- Anxa5: marker via orthology, IEA based on ANXA5 (Hsa)
- Gsto2: implicated via orthology, IEA based on GSTO2 (Hsa)
- Bak1: marker via orthology, IEA based on BAK1 (Hsa)
- Il6st: marker via orthology, IEA based on IL6ST (Hsa)
- Gstm5: marker via orthology, IEA based on GSTM3 (Hsa)
- Hras: marker via orthology, IEA based on HRAS (Hsa)
- Ager: marker via orthology, IEA based on AGER (Hsa) | implicated, IDA PMID:23396166 | marker, IEP PMID:23396166
- Hsd17b10: marker via orthology, IEA based on HSD17B10 (Hsa)
- Vldlr: implicated via orthology, IEA based on VLDLR (Hsa)
- Tsc2: marker via orthology, IEA based on TSC2 (Hsa)
- Ccr5 (C-C motif chemokine receptor 5): implicated, IMP PMID:15979806 | marker via orthology, IEA based on CCR5 (Hsa)
- Nrp1: marker via orthology, IEA based on NRP1 (Hsa)
- Notch3 (notch receptor 3): implicated via orthology, IEA based on lin-12 (Cel)
- Igf1r: marker, IEP PMID:23562514 | implicated, IMP PMID:16274856 | marker via orthology, IEA based on IGF1R (Hsa)
- Nrg1: marker via orthology, IEA based on NRG1 (Hsa) | implicated, IDA PMID:27558862
- Nbn: marker via orthology, IEA based on NBN (Hsa)
- Dnaja2: implicated via orthology, IEA based on YDJ1 (Sce)
- Uchl1: implicated via orthology, IEA based on UCHL1 (Hsa)
- Hadha (hydroxyacyl-CoA dehydrogenase trifunctional multienzyme complex subunit alpha): marker via orthology, IEA based on HADHA (Hsa)
- Mapk10: marker via orthology, IEA based on MAPK10 (Hsa)
- Mdm4: marker via orthology, IEA based on MDM4 (Hsa)
- Uqcrc1: marker via orthology, IEA based on UQCRC1 (Hsa)
- Sncg: marker via orthology, IEA based on SNCG (Hsa)
- Fyn: marker via orthology, IEA based on FYN (Hsa)
- Gss: implicated via orthology, IEA based on GSS (Hsa)
- Notch4: implicated via orthology, IEA based on lin-12 (Cel)
- Mfn1: marker via orthology, IEA based on MFN1 (Hsa)
- Capn1: marker via orthology, IEA based on CAPN1 (Hsa)
- Aldh2: implicated via orthology, IEA based on ALDH2 (Hsa)
- Timp2 (TIMP metallopeptidase inhibitor 2): marker via orthology, IEA based on TIMP2 (Hsa)
- Tlr4: implicated via orthology, IEA based on TLR4 (Hsa)
- C3: implicated via orthology, IEA based on C3 (Hsa)
- Ppargc1a: implicated, IDA PMID:22510382 | marker via orthology, IEA based on PPARGC1A (Hsa)
- Adam2: marker via orthology, IEA based on ADAM2 (Hsa)
- Il33 (interleukin 33): implicated via orthology, IEA based on Il33 (Mmu)
- Mmp9: marker via orthology, IEA based on MMP9 (Hsa)
- Cav1: implicated via orthology, IEA based on Cav1 (Mmu)
- Sox6: implicated via orthology, IEA based on Sox102F (Dme)
- Cst3: marker via orthology, IEA based on CST3 (Hsa)
- Ncf2 (neutrophil cytosolic factor 2): implicated via orthology, IEA based on NCF2 (Hsa)
- Glul (glutamate-ammonia ligase): marker via orthology, IEA based on GLUL (Hsa)
- Ccl5: marker via orthology, IEA based on CCL5 (Hsa)
- Mir212: marker via orthology, IEA based on MIR212 (Hsa)
- Gapdhs: implicated via orthology, IEA based on GAPDHS (Hsa)
- Tuba1a-ps1: implicated via orthology, IEA based on TUB3 (Sce)
- Hnrnpa2b1: marker via orthology, IEA based on HNRNPA2B1 (Hsa)
- Igfbp2: marker via orthology, IEA based on IGFBP2 (Hsa)
- Bad: marker via orthology, IEA based on BAD (Hsa)
- Atp5mgl3: marker via orthology, IEA based on ATP5MG (Hsa)
- Drd3: marker via orthology, IEA based on DRD3 (Hsa)
- Apbb1: implicated via orthology, IEA based on APBB1 (Hsa)
- Htr2a: implicated, IDA PMID:26889223
- Adra1a: implicated via orthology, IEA based on ADRA1A (Hsa)
- Apba2: implicated via orthology, IEA based on Apba2 (Mmu)
- Prkn: marker via orthology, IEA based on PRKN (Hsa)
- Tnf: implicated via orthology, IEA based on TNF (Hsa) | marker via orthology, IEA based on TNF (Hsa)
- Hivep1 (HIVEP zinc finger 1): implicated via orthology, IEA based on sma-9 (Cel)
- Slc25a4: marker via orthology, IEA based on SLC25A4 (Hsa)
- Tomm40: implicated via orthology, IEA based on Tom40 (Dme)
- Ndufb3l1: marker via orthology, IEA based on NDUFB3 (Hsa)
- Kcnma1: implicated via orthology, IEA based on KCNMA1 (Hsa)
- Htr1a: marker via orthology, IEA based on HTR1A (Hsa)
- Wt1: implicated via orthology, IEA based on WT1 (Hsa)
- Il6: implicated, IDA PMID:27088818
- Fadd: marker via orthology, IEA based on FADD (Hsa)
- Ass1: marker via orthology, IEA based on ASS1 (Hsa)
- Sod1: marker, IEP PMID:20027333 | marker via orthology, IEA based on SOD1 (Hsa)
- Ank3: implicated via orthology, IEA based on Ank2 (Dme)
- Ndufa2: marker via orthology, IEA based on NDUFA2 (Hsa)
- Lep: implicated, IDA PMID:25296496 | marker via orthology, IEA based on LEP (Hsa)
- Gsr: marker, IEP PMID:19374888 | marker via orthology, IEA based on GSR (Hsa)
- Tnfrsf1a: marker via orthology, IEA based on TNFRSF1A (Hsa)
- A2m: implicated via orthology, IEA based on A2M (Hsa)
- Ndufa5-ps4: marker via orthology, IEA based on NDUFA5 (Hsa)
- Nefl: marker via orthology, IEA based on NEFL (Hsa)
- Ntrk2: marker, IEP PMID:24877042; IEP PMID:33352241 | implicated via orthology, IEA based on NTRK2 (Hsa)
- Il1a: implicated via orthology, IEA based on IL1A (Hsa)
- Ctss: marker via orthology, IEA based on CTSS (Hsa)
- Akap5: marker via orthology, IEA based on AKAP5 (Hsa)
- Ndufa5: marker via orthology, IEA based on NDUFA5 (Hsa)
- Cdc42: marker via orthology, IEA based on CDC42 (Hsa)
- Phactr2: marker via orthology, IEA based on PHACTR2 (Hsa)
- Hmgcr: implicated via orthology, IEA based on HMGCR (Hsa)
- Cox7c: marker via orthology, IEA based on COX7C (Hsa)
- Apoa1: implicated via orthology, IEA based on APOA1 (Hsa)
- Icam1 (intercellular adhesion molecule 1): implicated via orthology, IEA based on ICAM1 (Hsa)
- Bace2: implicated via orthology, IEA based on BACE2 (Hsa) | marker via orthology, IEA based on BACE2 (Hsa)
- Apod: marker via orthology, IEA based on APOD (Hsa)
- Slc2a3: marker via orthology, IEA based on SLC2A3 (Hsa)
- Napb: marker via orthology, IEA based on NAPB (Hsa)
- Sirt1: implicated via orthology, IEA based on SIR2 (Sce)
- Tardbp: marker via orthology, IEA based on TARDBP (Hsa)
- Ntf3: implicated via orthology, IEA based on NTF3 (Hsa)
- Gapdhl10: implicated via orthology, IEA based on GAPDH (Hsa)
- Esr2: implicated via orthology, IEA based on ESR2 (Hsa) | marker via orthology, IEA based on ESR2 (Hsa)
- Lrpap1: implicated via orthology, IEA based on LRPAP1 (Hsa)
- Eef2: marker via orthology, IEA based on EEF2 (Hsa)
- Kcnd3: implicated via orthology, IEA based on Shal (Dme)
- Tuba1c: implicated via orthology, IEA based on TUB3 (Sce)
- Atp5f1a: marker, IEP PMID:25561935
- Ndufb8: marker via orthology, IEA based on NDUFB8 (Hsa)
- Nectin2: implicated via orthology, IEA based on NECTIN2 (Hsa)
- Vegfa: implicated via orthology, IEA based on VEGFA (Hsa)
- Grin2a: marker via orthology, IEA based on GRIN2A (Hsa)
- mt-Nd4: marker via orthology, IEA based on MT-ND4 (Hsa)
- Kcnc4: marker via orthology, IEA based on KCNC4 (Hsa)
- Bche: implicated via orthology, IEA based on BCHE (Hsa) | marker via orthology, IEA based on BCHE (Hsa)
- L1cam: marker via orthology, IEA based on L1CAM (Hsa)
- Snca: marker via orthology, IEA based on SNCA (Hsa)
- Atr: marker via orthology, IEA based on ATR (Hsa)
- Gapdh-ps17: implicated via orthology, IEA based on GAPDH (Hsa)
- Ccr1: marker via orthology, IEA based on CCR1 (Hsa)
- Ccr1l1: marker via orthology, IEA based on CCR1 (Hsa)
- Spint1: marker via orthology, IEA based on SPINT1 (Hsa)
- Il4: implicated via orthology, IEA based on IL4 (Hsa)
- Brip1 (BRCA1 interacting DNA helicase 1): marker via orthology, IEA based on BRIP1 (Hsa)
- C2: implicated via orthology, IEA based on C2 (Hsa)
- Picalm (phosphatidylinositol binding clathrin assembly protein): implicated via orthology, IEA based on lap (Dme)
- Reln: marker via orthology, IEA based on RELN (Hsa)
- Glud1: marker via orthology, IEA based on GLUD1 (Hsa)
- Aif1: marker via orthology, IEA based on AIF1 (Hsa)
- Ercc3: marker via orthology, IEA based on ERCC3 (Hsa)
- Nrgn (neurogranin): marker via orthology, IEA based on NRGN (Hsa)
- Tbp: marker via orthology, IEA based on TBP (Hsa)
- Cdk5r1: implicated via orthology, IEA based on CDK5R1 (Hsa)
- Plcg1: marker via orthology, IEA based on PLCG1 (Hsa)
- Tmed10: marker via orthology, IEA based on TMED10 (Hsa)
- Snrnp70: marker via orthology, IEA based on SNRNP70 (Hsa)
- Ppp3r1: implicated via orthology, IEA based on PPP3R1 (Hsa)
- Apc: marker via orthology, IEA based on APC (Hsa)
- Clu: marker via orthology, IEA based on CLU (Hsa)
- Psen2: implicated via orthology, IEA based on PSEN2 (Hsa); IEA based on PSEN2 (Hsa), Psn (Dme), sel-12 (Cel)
- Epo: implicated via orthology, IEA based on EPO (Hsa)
- Pebp1: marker via orthology, IEA based on PEBP1 (Hsa)
- Grin1: marker via orthology, IEA based on GRIN1 (Hsa)
- Clock: implicated via orthology, IEA based on CLOCK (Hsa)
- Hspa1b: implicated via orthology, IEA based on HSPA1B (Hsa)
- Casp7: implicated via orthology, IEA based on CASP7 (Hsa)
- Xrn1 (5'-3' exoribonuclease 1): implicated via orthology, IEA based on XRN1 (Hsa)
- Mmp2: marker via orthology, IEA based on MMP2 (Hsa)
- Ide: implicated, IDA PMID:28553348 | marker via orthology, IEA based on IDE (Hsa) | marker, IEP PMID:28157092; IEP PMID:29948724; IEP PMID:28447730
- Hsd3b3: marker via orthology, IEA based on HSD3B2 (Hsa)
- Tfam: implicated via orthology, IEA based on TFAM (Hsa)
- Calm1: marker via orthology, IEA based on CALM1 (Hsa)
- Ptpn5: marker via orthology, IEA based on PTPN5 (Hsa)
- Stat3: implicated via orthology, IEA based on STAT3 (Hsa)
- Gapdh: implicated via orthology, IEA based on GAPDH (Hsa) | implicated, IDA PMID:17324518
- Crh: marker via orthology, IEA based on CRH (Hsa)
- Slc8a1: marker via orthology, IEA based on SLC8A1 (Hsa)
- Cyp19a1 (cytochrome P450, family 19, subfamily a, polypeptide 1): implicated via orthology, IEA based on CYP19A1 (Hsa)
- Bax-ps2: marker via orthology, IEA based on BAX (Hsa)
- Cebpb: marker via orthology, IEA based on CEBPB (Hsa)
- Adam17: marker, IEP PMID:24792732 | implicated via orthology, IEA based on ADAM17 (Hsa)
- Apoa4: implicated via orthology, IEA based on APOA4 (Hsa)
- Tph1: implicated via orthology, IEA based on TPH1 (Hsa)
- Kcnd1 (potassium voltage-gated channel subfamily D member 1): implicated via orthology, IEA based on Shal (Dme)
- Nos3: marker via orthology, IEA based on NOS3 (Hsa) | implicated via orthology, IEA based on NOS3 (Hsa)
- Fgf1: marker via orthology, IEA based on FGF1 (Hsa)
- Mapk14: marker, IEP PMID:20529587
- Plcb1: marker via orthology, IEA based on PLCB1 (Hsa) | implicated via orthology, IEA based on Plcb1 (Mmu)
- RT1-Db1: implicated via orthology, IEA based on HLA-DRB1 (Hsa)
- Cebpa: marker via orthology, IEA based on CEBPA (Hsa)
- Gdnf: marker via orthology, IEA based on GDNF (Hsa)
- Akr7a2: marker via orthology, IEA based on AKR7A2 (Hsa)
- LOC120096209: implicated via orthology, IEA based on GAPDH (Hsa)
- Bcl2: marker via orthology, IEA based on BCL2 (Hsa) | marker, IEP PMID:16265626; IEP PMID:21585051; IEP PMID:17639989; 2 more | implicated, IDA PMID:26897372
- Slc2a1 (solute carrier family 2 member 1): marker via orthology, IEA based on SLC2A1 (Hsa)
- Pak1: marker via orthology, IEA based on PAK1 (Hsa)
- Sod2: implicated via orthology, IEA based on SOD2 (Hsa), SOD2 (Sce)
- Grin2b: implicated via orthology, IEA based on GRIN2B (Hsa)
- Sell: marker via orthology, IEA based on SELL (Hsa)
- Eef2k: marker via orthology, IEA based on EEF2K (Hsa)
- Ank2: implicated via orthology, IEA based on Ank2 (Dme)
- RT1-Db2: implicated via orthology, IEA based on HLA-DRB1 (Hsa)
- Mapk9: marker via orthology, IEA based on MAPK9 (Hsa)
- Pin1 (peptidylprolyl cis/trans isomerase, NIMA-interacting 1): implicated via orthology, IEA based on Pin1 (Mmu)
- Mapt: implicated via orthology, IEA based on MAPT (Hsa), Mapt (Mmu); IEA based on MAPT (Hsa) | implicated, IDA PMID:27060945; IDA PMID:29126976; IDA PMID:28342971 | marker via orthology, IEA based on MAPT (Hsa)
- Irs1: marker, IEP PMID:22527777 | implicated via orthology, IEA based on IRS1 (Hsa) | marker via orthology, IEA based on IRS1 (Hsa)
- Dnaja1: implicated via orthology, IEA based on YDJ1 (Sce)
- Snap91: marker via orthology, IEA based on SNAP91 (Hsa) | implicated via orthology, IEA based on lap (Dme)
- Egf: marker via orthology, IEA based on EGF (Hsa)
- Ctsd (cathepsin D): implicated via orthology, IEA based on CTSD (Hsa)
- Pnmt: implicated via orthology, IEA based on PNMT (Hsa)
- Sox5: implicated via orthology, IEA based on Sox102F (Dme)
- E2f1 (E2F transcription factor 1): marker via orthology, IEA based on E2F1 (Hsa)
- Drd4: marker via orthology, IEA based on DRD4 (Hsa)
- Il10: implicated via orthology, IEA based on IL10 (Hsa)
- Klk6: implicated via orthology, IEA based on KLK6 (Hsa)
- Ngfr: implicated via orthology, IEA based on NGFR (Hsa) | marker, IEP PMID:19070649
- Ctnnb1: marker, IEP PMID:12610652 | marker via orthology, IEA based on CTNNB1 (Hsa)
- Insr: marker, IEP PMID:16627931 | marker via orthology, IEA based on INSR (Hsa)
- Ndufa2-ps1: marker via orthology, IEA based on NDUFA2 (Hsa)
- Hsd3b5-ps1: marker via orthology, IEA based on HSD3B2 (Hsa)
- Nfe2l2: marker, IEP PMID:22913737 | implicated via orthology, IEA based on NFE2L2 (Hsa)
- Atp5mg: marker via orthology, IEA based on ATP5MG (Hsa)
- Ndufb3 (NADH:ubiquinone oxidoreductase subunit B3): marker via orthology, IEA based on NDUFB3 (Hsa)
- Hadhb: marker via orthology, IEA based on HADHB (Hsa)
- Maob: implicated via orthology, IEA based on MAOB (Hsa)
- Dnm1l: marker via orthology, IEA based on DNM1L (Hsa)
- Cdk7: marker via orthology, IEA based on CDK7 (Hsa)
- Cast: marker via orthology, IEA based on CAST (Hsa)
- Epor: marker via orthology, IEA based on EPOR (Hsa)
- Ppara: implicated via orthology, IEA based on PPARA (Hsa)
- Rcor1: implicated via orthology, IEA based on spr-1 (Cel)
- Ins1: marker, IEP PMID:17448147
- Mbl2: marker via orthology, IEA based on MBL2 (Hsa) | implicated via orthology, IEA based on MBL2 (Hsa)
- Hsd17b3: marker via orthology, IEA based on HSD17B3 (Hsa)
- Hif1a: marker via orthology, IEA based on HIF1A (Hsa)
- Nos1: marker via orthology, IEA based on NOS1 (Hsa) | implicated via orthology, IEA based on NOS1 (Hsa)
- Slc8a2: marker via orthology, IEA based on SLC8A2 (Hsa)
- Il2: marker via orthology, IEA based on IL2 (Hsa) | implicated via orthology, IEA based on IL2 (Hsa)
- Sorl1: implicated via orthology, IEA based on SORL1 (Hsa)
- Dync1h1: marker via orthology, IEA based on DYNC1H1 (Hsa)
- Npy: marker, IEP PMID:22266216 | marker via orthology, IEA based on NPY (Hsa)
- Dnaja4 (DnaJ heat shock protein family (Hsp40) member A4): implicated via orthology, IEA based on YDJ1 (Sce)
- Pcsk1n: marker via orthology, IEA based on PCSK1N (Hsa)
- Vim: marker via orthology, IEA based on VIM (Hsa)
- Dlst: implicated via orthology, IEA based on DLST (Hsa)
- Foxo3: marker via orthology, IEA based on FOXO3 (Hsa)
- Ercc2 (ERCC excision repair 2, TFIIH core complex helicase subunit): marker via orthology, IEA based on ERCC2 (Hsa)
- Ins2 (insulin 2): marker, IEP PMID:17448147
- Slc1a2: marker, IEP PMID:38078339
- Tap2: implicated via orthology, IEA based on TAP2 (Hsa)
- Stox1: marker via orthology, IEA based on STOX1 (Hsa)
- Drd2: marker via orthology, IEA based on DRD2 (Hsa)
- Ephx1: marker via orthology, IEA based on EPHX1 (Hsa)
- Hsd3b2 (hydroxy-delta-5-steroid dehydrogenase, 3 beta- and steroid delta-isomerase 2): marker via orthology, IEA based on HSD3B2 (Hsa)
- Gstp1: implicated via orthology, IEA based on GSTP1 (Hsa)
- Htr6: implicated via orthology, IEA based on HTR6 (Hsa)
- Apoe: marker, IEP PMID:20088507; IEP PMID:22020632 | implicated via orthology, IEA based on APOE (Hsa)
- Eno1: implicated via orthology, IEA based on ENO1 (Hsa)
- Gapdh-ps2: implicated via orthology, IEA based on GAPDH (Hsa)
- Sox13: implicated via orthology, IEA based on Sox102F (Dme)
- Bdnf: marker via orthology, IEA based on BDNF (Hsa) | implicated via orthology, IEA based on BDNF (Hsa) | implicated, IMP PMID:20646587 | marker, IEP PMID:24877042; IEP PMID:33352241
- Esr1: implicated via orthology, IEA based on ESR1 (Hsa)
- Syp: marker, IEP PMID:20847448 | marker via orthology, IEA based on SYP (Hsa)
- Ctse: implicated via orthology, IEA based on Bace (Dme)
- Drd5: marker via orthology, IEA based on DRD5 (Hsa)
- Ttr: implicated via orthology, IEA based on TTR (Hsa)
- Casp3: marker via orthology, IEA based on CASP3 (Hsa) | marker, IEP PMID:29777699; IEP PMID:29587274; IEP PMID:29642617
- Eef1a2: marker via orthology, IEA based on EEF1A2 (Hsa)
- Lrp1: implicated via orthology, IEA based on LRP1 (Hsa), Lrp1 (Mmu) | marker, IEP PMID:29115637
- Dlg4: marker via orthology, IEA based on DLG4 (Hsa)
- Tuba3b: implicated via orthology, IEA based on TUB3 (Sce)
- Chat: implicated via orthology, IEA based on CHAT (Hsa) | marker, IEP PMID:16834974
- Irs2: marker via orthology, IEA based on IRS2 (Hsa)
- Pepf: implicated via orthology, IEA based on Bace (Dme)
- Tuba4a (tubulin, alpha 4A): implicated via orthology, IEA based on TUB3 (Sce)
- Ncstn (nicastrin): implicated via orthology, IEA based on NCSTN (Hsa), Nct (Dme); IEA based on NCSTN (Hsa)
- Grn: implicated via orthology, IEA based on GRN (Hsa)
- Hsp90aa1: marker via orthology, IEA based on HSP90AA1 (Hsa)
- Pitrm1: implicated via orthology, IEA based on CYM1 (Sce)
- Hfe: implicated via orthology, IEA based on HFE (Hsa)
- Ireb2: implicated via orthology, IEA based on IREB2 (Hsa)
- Alox15: marker via orthology, IEA based on ALOX15 (Hsa)
- Abat: implicated via orthology, IEA based on ABAT (Hsa)
- Tuba3a: implicated via orthology, IEA based on TUB3 (Sce)
- Ang: marker via orthology, IEA based on ANG (Hsa)
- Pon2: implicated via orthology, IEA based on PON2 (Hsa)
- Plcd1: marker via orthology, IEA based on PLCD1 (Hsa)
- Il1b (interleukin 1 beta): implicated via orthology, IEA based on IL1B (Hsa) | marker via orthology, IEA based on IL1B (Hsa) | marker, IEP PMID:23378761 | implicated, IDA PMID:22963993; IDA PMID:23126199
- Eif2s1: implicated via orthology, IEA based on EIF2S1 (Hsa) | marker via orthology, IEA based on EIF2S1 (Hsa)
- Abca1: implicated via orthology, IEA based on ABCA1 (Hsa)
- Calml5: marker via orthology, IEA based on CALML5 (Hsa)
- Mt3: implicated via orthology, IEA based on MT3 (Hsa)
- Prkcb: marker via orthology, IEA based on PRKCB (Hsa)
- Adam10: marker, IEP PMID:24792732; IEP PMID:23296102
- Ccng1: marker via orthology, IEA based on CCNG1 (Hsa)
- Nefm: implicated via orthology, IEA based on NEFM (Hsa)
- Casp2: marker via orthology, IEA based on CASP2 (Hsa)
- Gapdhl2: implicated via orthology, IEA based on GAPDH (Hsa)
- Gapdhl6: implicated via orthology, IEA based on GAPDH (Hsa)
- Igf1: implicated via orthology, IEA based on IGF1 (Hsa) | marker via orthology, IEA based on IGF1 (Hsa)
- Atp7a: marker, IEP PMID:20027333
- Aoc3 (amine oxidase, copper containing 3): marker via orthology, IEA based on AOC3 (Hsa)
- Ace (angiotensin I converting enzyme): implicated, IMP PMID:19080340
- Ncam1 (neural cell adhesion molecule 1): marker, IEP PMID:31028587
- Thbd: marker via orthology, IEA based on THBD (Hsa)
- Snrpa: marker via orthology, IEA based on SNRPA (Hsa)
- Cd40lg: marker via orthology, IEA based on CD40LG (Hsa)
- Cdk5: implicated via orthology, IEA based on CDK5 (Hsa) | marker, IEP PMID:28269780
- Egr1 (early growth response 1): marker via orthology, IEA based on EGR1 (Hsa)
- Maoa: implicated via orthology, IEA based on MAOA (Hsa)
- Atp5f1d: marker via orthology, IEA based on ATP5F1D (Hsa)
- Adam9: marker, IEP PMID:24792732
- Agtr1a: implicated via orthology, IEA based on AGTR1 (Hsa)
- Gstt1: implicated via orthology, IEA based on GSTT1 (Hsa)
- Bax: marker via orthology, IEA based on BAX (Hsa) | marker, IEP PMID:16265626; IEP PMID:21585051; IEP PMID:17639989; 2 more
- Hba-a1: marker, IEP PMID:21428213
- Hivep2: implicated via orthology, IEA based on sma-9 (Cel)
- Nos2: marker via orthology, IEA based on NOS2 (Hsa) | implicated, IDA PMID:21163295
- Pparg (peroxisome proliferator-activated receptor gamma): implicated via orthology, IEA based on PPARG (Hsa)
- Igfbp3: marker via orthology, IEA based on IGFBP3 (Hsa)
- Casp6: marker via orthology, IEA based on CASP6 (Hsa)
- Bace1 (beta-secretase 1): implicated via orthology, IEA based on BACE1 (Hsa) | marker, IEP PMID:28763060
- Cym: implicated via orthology, IEA based on Bace (Dme)
- Atf2: marker via orthology, IEA based on ATF2 (Hsa)
- Lpl: implicated via orthology, IEA based on LPL (Hsa)
- Pon3: implicated via orthology, IEA based on PON3 (Hsa)
- Ucp1: marker via orthology, IEA based on UCP1 (Hsa)
- Cyp51 (cytochrome P450, family 51): implicated via orthology, IEA based on ERG11 (Sce)
- Casp12 (caspase 12): marker, IEP PMID:29126976
- Il3: marker via orthology, IEA based on IL3 (Hsa)
- Mrtfa: marker, IEP PMID:27387387
- Cfb: implicated via orthology, IEA based on C2 (Hsa)
- Serpinf1: marker via orthology, IEA based on SERPINF1 (Hsa) | implicated, IDA PMID:17073149
- Sncb: marker via orthology, IEA based on SNCB (Hsa)
- Casp9: marker, IEP PMID:29777699 | marker via orthology, IEA based on CASP9 (Hsa)
- Hsf1: marker, IEP PMID:23665061
- Hspa9: marker via orthology, IEA based on HSPA9 (Hsa)
- Pgc: implicated via orthology, IEA based on Bace (Dme)
- Casp8: marker via orthology, IEA based on CASP8 (Hsa) | marker, IEP PMID:29642617
- Ngb: marker, IEP PMID:23428737

Further genes annotated to more specific terms (7):
Mpo, Abca7, Klc3, Klc2, Kif5c, Klc4, Trem2
